PARL
Homo sapiens, miEAA, miRTarBase mature

microRNAs (17):
hsa-miR-10a-5p hsa-miR-10b-5p hsa-miR-1276 hsa-miR-1301-3p hsa-miR-25-3p hsa-miR-3152-5p hsa-miR-3912-3p hsa-miR-3925-5p hsa-miR-452-3p hsa-miR-4686 hsa-miR-520d-5p hsa-miR-524-5p hsa-miR-583 hsa-miR-6072 hsa-miR-6836-3p hsa-miR-6891-3p hsa-miR-8485
